Organism: Homo sapiens
Source: KEA3, Cheng.PPI library
Content: binding partners compiled by Cheng and colleagues

Interacting proteins (6):
- BPGM (bisphosphoglycerate mutase)
- CDCA8 (cell division cycle associated 8)
- NMNAT1 (nicotinamide nucleotide adenylyltransferase 1)
- PRLR (prolactin receptor)
- VAV1 (vav guanine nucleotide exchange factor 1)
- VAV2 (vav guanine nucleotide exchange factor 2)

Kinase: NEK3 (NIMA related kinase 3)
